microRNA set: Skil
Species: Mus musculus
Database: miEAA, NPInter mature

microRNAs (77):
mmu-miR-743a-3p, mmu-miR-106a-5p, mmu-miR-338-3p, mmu-miR-337-3p, mmu-miR-466b-3p, mmu-miR-466e-3p, mmu-miR-30d-5p, mmu-miR-93-3p, mmu-miR-202-3p, mmu-miR-301a-3p, mmu-miR-223-3p, mmu-miR-382-3p, mmu-miR-544-3p, mmu-miR-144-3p, mmu-miR-30e-3p, mmu-miR-30c-2-3p, mmu-miR-1933-3p, mmu-miR-1191a, mmu-miR-379-3p, mmu-miR-1298-5p, mmu-miR-466c-3p, mmu-miR-664-3p, mmu-miR-1839-3p, mmu-miR-126a-5p, mmu-miR-145a-3p,
mmu-miR-466l-3p, mmu-miR-151-3p, mmu-miR-669d-5p, mmu-miR-20b-3p, mmu-miR-1903, mmu-miR-668-3p, mmu-miR-466a-3p, mmu-miR-743b-3p, mmu-miR-496a-3p, mmu-miR-467g, mmu-miR-182-5p, mmu-miR-340-3p, mmu-miR-721, mmu-miR-301b-3p, mmu-miR-297c-3p, mmu-miR-106b-3p, mmu-miR-505-3p, mmu-miR-297a-3p, mmu-miR-291b-3p, mmu-miR-1906, mmu-miR-488-3p, mmu-miR-134-5p, mmu-miR-335-3p, mmu-miR-199b-3p, mmu-miR-30a-3p,
mmu-miR-484, mmu-miR-130a-3p, mmu-miR-455-3p, mmu-miR-384-3p, mmu-miR-691, mmu-miR-503-3p, mmu-miR-486a-5p, mmu-miR-199a-3p, mmu-miR-295-3p, mmu-miR-654-3p, mmu-miR-467e-3p, mmu-miR-154-3p, mmu-miR-411-3p, mmu-miR-130b-3p, mmu-miR-17-3p, mmu-miR-883b-3p, mmu-miR-205-5p, mmu-miR-297b-3p, mmu-miR-30b-3p, mmu-miR-376c-3p, mmu-miR-29a-3p, mmu-miR-330-3p, mmu-miR-342-3p, mmu-miR-302a-3p, mmu-miR-466d-3p,
mmu-miR-20a-3p, mmu-miR-101a-3p
